Organism: Homo sapiens
Source: Enrichr library CellMarker 2024
Set type: marker genes of a cell type
Resource: http://bio-bigdata.hrbmu.edu.cn/CellMarker/

Genes (13):
ID2 CD52 NCOR2 GZMA PRF1 ITGB2 CD3G FCAR CD3E CD8B GZMK CD4 CD8A

Gene set: T Cell Testis Human
